diacylglycerol diphosphate phosphatase activity
Macaca mulatta, Gene Ontology annotations

Catalysis of the reaction: a 1,2-diacyl-sn-glycerol 3-diphosphate + H2O = a 1,2-diacyl-sn-glycerol 3-phosphate + phosphate.

Identifier: GO:0000810
Synonyms: DGPP phosphatase activity; DGPP phosphohydrolase activity; diacylglycerol pyrophosphate phosphatase activity
Parent terms: is a pyrophosphatase activity
Aspect: molecular function
Evidence codes: IEA electronic annotation

Genes annotated directly (3):
- PLPP1 (phospholipid phosphatase 1): enables, IEA
- PLPP4 (phospholipid phosphatase 4): enables, IEA
- PLPP5 (phospholipid phosphatase 5): enables, IEA
